Organism: Sus scrofa
Source: Gene Ontology annotations
Aspect: biological process
Evidence codes: IEA electronic annotation

Genes annotated directly (2):
- PIWIL2 (piwi like RNA-mediated gene silencing 2): involved in, IEA
- NANOS2 (nanos C2HC-type zinc finger 2): involved in, IEA

GO term: germ-line stem cell population maintenance
Any process by which an organism or tissue maintains a population of germ-line stem cells.
Identifier: GO:0030718
Parent terms: is a stem cell population maintenance
